Carbonyl Cyanide p-Trifluoromethoxyphenylhydrazone
Homo sapiens, Harmonizome dataset CTD Gene-Chemical Interactions

A hydrazone that is hydrazonomalononitrile in which one of the hydrazine hydrogens is substituted by a p-trifluoromethoxyphenyl group. (Chemical Entities of Biological Interest Ontology, CHEBI_75458)

Link: http://ctdbase.org/detail.go?type=chem&acc=D002259
Set type: chemical
Association: gene-chemical associations by manual literature curation
Measurement: association by literature curation

Genes (13):
- AGT (angiotensinogen)
- AKT1 (AKT serine/threonine kinase 1)
- CASP3 (caspase 3)
- CDK4 (cyclin dependent kinase 4)
- CDKN1B (cyclin dependent kinase inhibitor 1B)
- COMT (catechol-O-methyltransferase)
- COQ10A (coenzyme Q10A)
- KCNJ12 (potassium inwardly rectifying channel subfamily J member 12)
- KCNJ4 (potassium inwardly rectifying channel subfamily J member 4)
- PLCG1 (phospholipase C gamma 1)
- PRKAA1 (protein kinase AMP-activated catalytic subunit alpha 1)
- SLC18A2 (solute carrier family 18 member A2)
- STAT3 (signal transducer and activator of transcription 3)
